Organism: Homo sapiens
Source: KEA3, ARCHS4.coexp library
Content: genes co-expressed with the kinase across public RNA-seq samples

Co-expressed genes (300):
ABCA9, ACBD7, ACOT11, ACOXL, ADAM32, ADAMTSL3, ADGRD2, AGO3, AKR1B15, AMD1P4, AP4S1, ARHGAP28, AS3MT, ASB18, ASB3, ASPA, ASTN2, ATP10B, ATP1A4, BCAS4, BRWD1, C5AR2, CA5A, CABP4, CATSPER2,
CATSPERB, CATSPERG, CCDC122, CCDC125, CCDC144A, CCDC150, CCDC169, CCDC30, CCNB3P1, CDKL5, CEP89, CFAP221, CFAP69, CFAP92, CHAF1B, CHD7, CHODL, CHRNA7, CHST6, CLDN8, CLLU1, CLN5, CNKSR3, CPT1C, CRPPA,
CRYZL1, CSPG4P12, CYB5R5, CYP27C1, CYP46A1, CYSLTR1, DCDC1, DELEC1, DENND2A, DISP2, DNAJC28, DNAL1, DPYSL2, DRAXIN, DRC8, DSTNP1, DYNAP, EFCAB12, EFCAB3, EFCAB5, EFCAB6, EPB41L4A, EPPIN, ETFBKMT, F2RL3,
FAM221A, FAM227A, FAM228B, FBXO15, FBXO48, FBXW11P1, FBXW12, FOXL2NB, FRK, FSIP2, GABPB2, GADL1, GALR1, GJC1, GLB1L3, GLIPR1L2, GPR137C, GRM6, GSTO2, GTF2IP7, GTF2IRD2, GYG2P1, HCAR1, HERC2P5, HERC2P8,
HMGN1P2, HNRNPA1P54, HTN1, HTN3, HTRA4, HYKK, IGFL4, IGSF5, INO80C, INTU, IPO5P1, IRAK1BP1, ITSN1, IZUMO2, JAM2, KCNB1, KCNE1, KCNE2, KCNE4, KCNG4, KCNJ15, KCNV1, KCTD19, KIAA1328, KIAA2012,
KIF6, KIR3DX1, LASP1NB, LCA5L, LHFPL5, LINC02210, LLPHP2, LRRC49, LRRC57, LRRC74B, LYPD5, MAGI2, MAP1B, MAS1, MBD5, MCF2L2, METTL21A, METTL21AP1, MGAT4C, MIPOL1, MOGAT3, MORN3, MPV17L, MRPL51P2, MRPS17P1,
MYCBPAP, MYLK3, MYO15A, NOS1, NPAP1, NPFFR1, NUGGC, NXNL2, ODF2L, OLA1P3, OPA3, OPHN1, OPRD1, OPRM1, OR7D2, P2RX5-TAX1BP3, PATE4, PCBP2P1, PCBP3, PCDHA10, PCDHA4, PCDHB1, PCDHGA6, PCDHGA8, PDCD6IPP2,
PDE4C, PDZD7, PGBD4, PIGP, PKD1L2, PKNOX1, PLEKHA5, POLN, POTEC, POU5F2, PPP1R2P2, PPP5D1P, PRDM5, PSPN, RAD51D, RBPMSLP, RILPL1, RIMKLBP1, RNFT2, RNGTTP1, RPAP2, RPL12P9, RPL18AP2, RPS6KA5, RTN1,
SETD4, SFXN2, SH2D3A, SHC4, SHISA9, SIM2, SLC14A2, SLC1A6, SLC22A25, SLC35E3, SLC5A3, SLC6A6P1, SLC7A14, SLFN12L, SMIM11, SOX11, SOX4, SPATA6L, SPIRE2, SPTLC3, SRGAP3, SSR4P1, SSTR2, STK33, STMND1,
STPG1, TCAF2, TCEANC2, TCF23, TCP10L, TCP10L3, TEX9, TIGD1, TIMM9P2, TLCD2, TLCD3B, TMC2, TMC7, TMEM192, TMEM212, TMEM213, TMEM266, TOGARAM2, TPH2, TRIM72, TRIM73, TRMT9B, TSLIG3C, TSPAN10, TTC7B,
USHBP1, USP25, WDPCP, WFDC1, WTIP, XKR5, XRCC2, ZBTB8A, ZBTB8B, ZDHHC15, ZKSCAN3, ZNF154, ZNF19, ZNF320, ZNF37A, ZNF37BP, ZNF382, ZNF383, ZNF385C, ZNF431, ZNF445, ZNF471, ZNF506, ZNF519, ZNF527,
ZNF554, ZNF556, ZNF557, ZNF562, ZNF665, ZNF667, ZNF670-ZNF695, ZNF674, ZNF70, ZNF713, ZNF714, ZNF716, ZNF726, ZNF738, ZNF774, ZNF785, ZNF793, ZNF8, ZNF814, ZNF829, ZNF835, ZNF843, ZNF891, ZNF99, ZSCAN30

Kinase: HUNK (hormonally up-regulated Neu-associated kinase)
